Organism: Homo sapiens
Source: miEAA, miRTarBase mature

microRNAs (9):
- hsa-miR-140-3p
- hsa-miR-192-3p
- hsa-miR-33b-3p
- hsa-miR-371a-3p
- hsa-miR-371b-3p
- hsa-miR-497-3p
- hsa-miR-511-3p
- hsa-miR-515-3p
- hsa-miR-519e-3p

microRNA set: EVX2
